# ZEB1 (zinc finger E-box binding homeobox 1)

Organism: Homo sapiens
Source: ChEA3 tissue library, skin
Content: genes co-expressed with the factor in samples of this tissue

Co-expressed genes (300):
RUNX1T1, FAP, DDR2, PDGFRA, MYLK, MSRB3, CYP20A1, LILRA2, DAB2, DPYSL2, RECK, ATP1A4, LHFPL6, MAN1C1, TCF23, ARL6IP5, TMPRSS11BNL, PMP22, FAM114A1, SEC31A, FRRS1L, DACT3, PDCD6IPP2, LRRD1, PCDHGA8,
IAPP, EML1, SCN3B, CYP3A43, LUM, PXK, AC110926.4, BAG2, RP11-804M7.1, RP11-288E14.2, KCNA7, TMEM213, MYT1L, FLJ42102, RP11-566K19.12, VAMP5, CTRC, TWIST1, FUT8, AC005176.2, CATSPERG, IFITM2, SMIM31, SLC26A8, PDE7B,
BEND2, DMBT1L1, ASB18, RP5-961K14.2, TWSG1, RP11-553P9.1, SEPTIN7, GOLM2, SVOP, CYP17A1, SMIM11B, TVP23C, AGXT, LRRC2, PPP1R3G, CALU, SIGLEC8, VSTM4, CCDC62, GPX8, SLC28A2, PRSS40A, PTGFR, CLMP, FCAR,
PLPP1, GLT8D2, DSEL, RP11-310N16.1, LEPROT, ZNF674, FNIP1, MDS2, PCDHB11, TMEM263, BCL2L15, TMSB4XP4, MAP1A, TTC3, ADGRD2, DFFB, CABP4, RSU1, CD300LG, SSPN, OLA1P2, SEC22B, RP11-229P13.2, ADAM29, AC156455.2,
RP11-583F2.1, SLC30A2, LY9, EEF1A1P14, PTP4A2, SHOX2, NLRP12, KCNK3, WNT9B, MOBP, DCN, LILRA6, HAMP, ZNF843, SEPTIN14, F2RL3, DNAJC22, IL6ST, CIROZ, RP11-809N15.3, SRP14, VGLL3, RP11-624J6.2, CLNK, ZNF969P,
MRPS17P1, CEP112, AC009967.3, ABHD1, PSPN, VWC2, IYD, EEF1A1P8, TMEM236, TRIM73, SLC7A14, PTCHD1, CFAP97D1, VENTXP4, GRIA3, CDC20B, COLEC12, HYKK, CTD-2521M24.4, MTND4P30, ADRA1A, AR, RYR3, PRXL2C, EEF1A1P22,
GSTT4, TPTE2P2, TCF4, IL40, NCMAP, SEPTIN11, TCAM1P, TTC28, C6orf62, PRND, SIGLEC11, KCTD19, BOLL, CD22, AC016712.1, OR51E2, MEFV, ZNF835, RUNX2, C1orf198, EEF1GP1, HECW1, RP11-111F16.2, NPFFR1, CYP1A2,
YWHAQP5, SEMA5A, PRR19, GP2, MSANTD1, CRX, COL28A1, PLAGL1, Z97634.3, LINC03042, FBLN7, SLC52A1, MARCKS, TBL1XR1, SLC7A9, SLAMF6, TMEM130, CPED1, RHBG, MRLN, SAR1A, TMEM78, BCL2L14, C1orf167, FTLP2,
DGKB, PMCHL2, CTD-2542C24.2, RP13-198D9.4, IFT20, RP11-270M14.1, PKD1L2, FFAR4, NRP1, BICC1, POLN, AC111200.2, SLC16A7, STMND1, CRYZL1, MORF4L1, GPR65, ACSL6, RBMS3, GPR4, SCN11A, KDELR3, RP11-153I24.5, ID2, EEF1A1P28,
ARID5B, SULT2A1, SLIRP-OT1, MOG, DENND2A, ZNF785, KLB, CRISPLD2, FLT3LG, FOXL2NB, CAMK2D, RP11-44F14.1, C5AR2, ANKRD62, SYNPO2L, OTUD6A, RP11-124D2.7, CEACAM22P, ACTG1P9, LIX1L, KCNE3, PLA2G2C, GAPDHP72, FBLN5, PKIG,
UGT2B15, BEND6, ATP1B4, ANTXR1, AARD, AC019109.1, CHN1, PGA3, LGSN, GFI1B, FKBP9, TBX5, TMBIM4, NOTO, TBC1D27P, RPL7P47, FTLP3, SLA2, SLC47A1, SIM2, SLC36A2, ZNF521, PRR27, ZNF556, CAPZA2,
HSP90AB2P, CSNK1A1, WBP2NL, VSIG1, ZNF599, AK5, CCNB3P1, MGST3, PABIR3, UNGP1, CLEC4C, LPAR1, AC063976.7, PDGFC, FAM227A, NEMF, RPLP0P2, SPIB, IFT22, AP006285.1, AP006285.2, BNIP3P37, MLLT3, RPS6P20, FAM9C
